Organism: Canis lupus familiaris
Source: Gene Ontology annotations
Aspect: biological process
Evidence codes: IEA electronic annotation

Genes annotated directly (2):
- ANKRD17 (ankyrin repeat domain 17): involved in, IEA
- DHX58 (DExH-box helicase 58): involved in, IEA

GO term: positive regulation of MDA-5 signaling pathway
Any process that activates or increases the frequency, rate or extent of MDA-5 signaling pathway.
Identifier: GO:1900245
Synonyms: positive regulation of IFIH1 signaling pathway; positive regulation of MDA-5 signalling pathway; positive regulation of melanoma differentiation-associated gene 5 signaling pathway; up regulation of IFIH1 signaling pathway; up regulation of MDA-5 signaling pathway; up regulation of melanoma differentiation-associated gene 5 signaling pathway
Parent terms: is a positive regulation of immune effector process; is a regulation of MDA-5 signaling pathway; is a positive regulation of pattern recognition receptor signaling pathway; is a positive regulation of intracellular signal transduction
Regulates: positively regulates MDA-5 signaling pathway
